# pore complex assembly

Organism: Xenopus laevis
Source: Gene Ontology annotations
Aspect: biological process
Evidence codes: IEA electronic annotation

The aggregation, arrangement and bonding together of a set of components to form a pore complex. A pore complex is a small opening in a membrane that allows the passage of liquids and/or gases.

Genes annotated directly: acts upstream of or within, IEA (4):
- p2rx7.L (purinergic receptor P2X, ligand gated ion channel, 7 L homeolog)
- pdzd11.L (PDZ domain containing 11 L homeolog)
- tspan33.L (tetraspanin 33 L homeolog)
- tspan33.S (tetraspanin 33 S homeolog)

Further genes annotated to more specific terms (2):
nup153.L nup93.L

Identifier: GO:0046931
Synonyms: pore biosynthesis; pore formation
Parent terms: is a protein-containing complex assembly
Child terms with annotated genes: nuclear pore complex assembly (2)
